GO term: positive regulation of proton-transporting ATP synthase activity, rotational mechanism
Species: Homo sapiens
Database: Gene Ontology annotations
Description: Any process that activates or increases the frequency, rate or extent of proton-transporting ATP synthase activity, rotational mechanism.
Identifier: GO:1905273
Synonyms: positive regulation of H+-transporting ATP synthase activity; positive regulation of hydrogen ion translocating F-type ATPase activity; positive regulation of hydrogen ion transporting ATP synthase activity, rotational mechanism; positive regulation of hydrogen ion transporting two-sector ATPase activity; up regulation of H+-transporting ATP synthase activity; up regulation of hydrogen ion translocating F-type ATPase activity
Parent terms: is a positive regulation of ligase activity; is a positive regulation of cation channel activity
Aspect: biological process
Evidence codes: IMP mutant phenotype

Genes annotated directly (1):
- ATPSCKMT (ATP synthase c subunit lysine N-methyltransferase): involved in, IMP PMID:30530489
